Gene list: TG(22:0/20:5(5Z,8Z,11Z,14Z,17Z)/20:5(5Z,8Z,11Z,14Z,17Z))
Species: Homo sapiens
Database: Harmonizome dataset HMDB Metabolites of Enzymes
Link: http://www.hmdb.ca/metabolites/HMDB46927
Set type: metabolite
Association: protein-metabolite associations by manual literature curation
Measurement: association by literature curation

Genes (34):
APOA1, APOA4, APOA5, APOB, APOC3, APOE, CD36, CEL, CES1, CETP, CPT1A, CPT1B, CPT2, DGAT1, DGAT2, LIPA, LIPC, LIPE, LIPF, LIPG, LPL, MGLL, MOGAT1, MOGAT2, MOGAT3,
MTTP, P4HB, PLB1, PNLIP, PNLIPRP1, PNLIPRP2, PNPLA3, PNPLA4, SLC27A1
